negative regulation of lncRNA transcription
Homo sapiens, Gene Ontology annotations

Any process that decreases the frequency, rate or extent of the synthesis of a lncRNA.

Identifier: GO:0140744
Parent terms: is a negative regulation of DNA-templated transcription; is a regulation of lncRNA transcription
Regulates: negatively regulates lncRNA transcription
Aspect: biological process
Evidence codes: IDA direct assay; IEA electronic annotation; IMP mutant phenotype

Genes annotated directly (2):
- ZC3H4 (zinc finger CCCH-type containing 4): involved in, IDA PMID:33913806; IEA
- WDR82 (WD repeat domain 82): involved in, IDA PMID:33913806; IEA

Complexes and other annotated entities (1):
- TERT-RMRP complex: involved in, IMP PMID:19701182
